Endothelial cell, Thyroid
Homo sapiens, CellMarker 2.0

Cell Ontology: CL:0000115
Papers: Angiosarcoma and anaplastic carcinoma of the thyroid are two distinct entities: a morphologic, immunohistochemical, and genetic study. Modern pathology : an official journal of the United States and Canadian Academy 2019 (PMID 30723294)
Tissue: Thyroid
Condition: normal

Marker genes (3):
- ERG (ETS transcription factor ERG): experiment (PMID 30723294)
- ID1 (inhibitor of DNA binding 1): experiment (PMID 30723294)
- PECAM1 (platelet and endothelial cell adhesion molecule 1): reported as CD31; experiment (PMID 30723294)
